Organism: Caenorhabditis elegans
Source: WormEnrichr library GO Molecular Function GeneRIF Predicted zscore
Set type: genes predicted for the term from their co-expression with genes already linked to it

Genes (200):
abl-1, adr-1, afd-1, ain-2, alg-2, arf-1, arrd-4, asd-1, atf-6, atg-2, attf-2, bath-9, baz-2, bed-2, bet-2, C01G6.3, C05D9.7, C06B8.7, C07D10.5, C08F1.10, C35E7.5, C39B5.2, C40A11.4, C52B9.8, cam-1,
cbp-1, cdc-14, cdc-25.2, cdh-4, cdl-1, cdt-1, cec-5, cec-8, ced-11, ceh-20, cfz-2, chd-3, chd-7, chdp-1, cht-1, citk-1, cls-3, cnt-2, coh-1, crb-1, cst-1, cyd-1, daf-1, ddr-2, dgn-1,
die-1, din-1, dip-2, dlg-1, dpy-21, dpy-22, dpy-27, ebax-1, EEED8.15, efn-4, egl-27, elks-1, elt-1, epc-1, epg-2, epg-7, epn-1, eya-1, F08G2.7, F13C5.2, F16B12.6, F20C5.6, F28H6.4, F31A3.5, F33E2.5,
F33H2.3, F44F1.6, F46H5.4, F48F7.6, F53B3.5, F53G2.1, F54D5.5, F59C12.3, fbxc-40, fbxc-51, fox-1, gei-4, gei-8, gex-2, grdn-1, H28G03.2, hcp-6, hel-1, hid-1, hil-2, hil-3, his-72, hlh-2, hmg-1.2, hmg-11,
hmp-1, hpk-1, hrpa-1, hrpr-1, htz-1, igcm-3, igcm-4, inso-1, inx-2, inx-3, K10B3.5, K10C3.4, K12H6.6, kal-1, lbp-1, ldb-1, let-418, let-526, lgl-1, lin-17, lin-66, lron-11, lsy-12, lsy-2, mab-20,
madd-2, magi-1, mbk-1, mec-8, mig-10, mig-13, mig-38, mnp-1, myrf-2, ncam-1, nhr-25, nlr-1, nono-1, nrde-3, nsy-1, ntl-2.1, panl-3, pbrm-1, pha-4, pix-1, pkn-1, pqn-15, pqn-39, pqn-41, pqn-65,
ptp-3, ptrn-1, pxd-1, R02D5.1, rsp-2, sax-3, scd-1, sdc-1, sdn-1, set-16, sex-1, skr-21, sli-1, sop-2, sor-1, spat-3, spc-1, src-1, sto-1, sup-26, sup-37, swan-1, swsn-1, swsn-4, swsn-7,
syd-2, sys-1, T09B4.5, T12G3.2, T23C6.4, T24B8.3, T26C12.3, taf-3, tam-1, ten-1, toca-1, top-2, tsp-21, ubc-3, unc-37, unc-84, utx-1, vab-15, vav-1, wnk-1, Y82E9BR.17, zfp-1, ZK1053.4, ZK484.3, ztf-6

Set: nuclear localization sequence binding (GO:0008139)
